Organism: Sus scrofa
Source: Gene Ontology annotations
Aspect: molecular function
Evidence codes: EXP inferred from experiment; IBA biological aspect of ancestor; IEA electronic annotation

Genes annotated directly (1):
- TBXAS1: enables, EXP PMID:3745158; IEA; IBA

GO term: thromboxane-A synthase activity
Catalysis of the reaction: prostaglandin H(2) = thromboxane A(2).
Identifier: GO:0004796
Parent terms: is a intramolecular oxidoreductase activity
